Set: Coxsackievirus A18 VP4 protein
Species: Homo sapiens
Database: Enrichr library Virus-Host PPI P-HIPSTer 2020
Set type: human proteins that interact, or are predicted to interact, with a virus or viral protein
Resource: http://phipster.org/

Genes (14):
HLA-DMA STAT3 ATM SQSTM1 CMAS STAT1 SRC UBC TARS1 B2M UBD EGFR GRB2 NMT1
